Set: bilateral microphthalmos
Species: Homo sapiens
Database: Harmonizome dataset HPO Gene-Disease Associations
Description: A developmental anomaly characterized by abnormal smallness of both eyes. (Human Phenotype Ontology, HP_0007633)
Link: http://compbio.charite.de/hpoweb/showterm?id=HP:0007633
Set type: phenotype
Association: gene-phenotype associations by mapping disease genes to disease phenotypes
Measurement: association by data aggregation

Genes (10):
ERCC1, FRAS1, FREM2, GDF3, GDF6, GRIP1, PTCH1, SHH, STRA6, TCOF1
